Sumo2 (small ubiquitin-like modifier 2)
Mus musculus, ChIP-Atlas target genes

Method: ChIP-seq peaks within 1 kb of the transcription start site, averaged over public experiments; at most 1,000 genes are listed

Genes ranked by mean peak score (1000):
Exd1 Chp1 Spop Csnk1d Ccdc107 Kdm3b Zbtb21 Nipsnap2 Rsad1 Micu2 Sh3glb1 Stag3 Gpc2 Dtwd2 Kmt2a Zfp280d Ube2i Inpp5f Rps29 Nudt15 B3glct Vps36 Def8 Hdac2 Adprs
Ndufs7 Xpnpep3 St13 Eif5a2 Rnase4 Ang Kdm3a Zcwpw1 Piezo1 Med4 Itprip Exosc8 Alg5 Zranb2 Knl1 Ilf2 Tinf2 Mterf1a Stx16 Mllt1 Aip Anapc11 Alyref Cops7a Man2b2
Ttc32 Rapgef1 Nap1l5 Letmd1 Ccdc110 Cmss1 Zdhhc6 Vti1a Ptma Dnajc11 Hspe1 Hspd1 Tprkb Nat8f1 Polg Adsl Supt7l Slc4a1ap Plagl1 Wdr41 Mettl25 Ccdc59 Neto2 Tia1 Cdk5rap2
C330018D20Rik Hjurp A730008H23Rik Zfp438 Oasl1 Sspn Ndufb5 Mrpl47 Cmc1 Ube2b Sfswap Tmem185b Pex7 Gga1 Commd1 Tnfaip3 Hlcs Ap5s1 Rps14 Mfsd1 Crem Trim44 Mterf1b Mga Btbd9
Cstf1 Aurka Tjp2 Mepce Uqcc2 Chd1l Pou2f1 Acp6 Zpbp Aars2 Ddx18 Lta4h Hps5 Gtf2h1 Pfn4 Gins4 Mvk Mmab Sdf4 B3galt6 Col1a1 Pemt Dhrs13 Sfi1 Kbtbd7
Pfdn4 Nsfl1c Rnf216 Ptprs Agbl5 Fam133b Trrap Fbxo33 Xkr6 Cep164 Rad51ap1 Ferry3 Ints7 Dtl Snrpd1 Secisbp2 Hmg20b Zmym6 Miso1 Xtbd1 Lacc1 Ccdc122 Mettl26 Med20 Gm20517
Bysl Alkbh3 Srrd Hps4 Ube3d Eif1ad Ap1g1 Tyw5 Maip1 Heatr6 Prmt5 Cenps Zcwpw2 Azi2 Kbtbd6 Mff Apba1 Rbbp5 Tasor Ptpdc1 Plekhg2 Ndufaf4 Mettl1 Eef1akmt3 Jrk
Kctd9 Cdca2 Mrps33 Nol7 Rab8a Trim41 Parp12 Ndufb3 Hycc2 Rbm17 Ube2q1 Zfp398 Slc39a13 Mynn E2f6 Haspin Mis18bp1 Ark2n Psmb7 Zcchc4 Pnpla6 Rab11a Zfp518a Mrps28 Pigo
Tmem260 Foxd2 Atf7ip Rpl5 Dhx40 Fam3c Atg101 Retreg2 Cnppd1 Lsr Fam187b Banf1 Stx4a Zbtb34 Dazl Meaf6 Gar1 B9d1 Rps7 Sh3bgrl2 Ocel1 Nckap1 Fmc1 Hyal2 Kptn
Tbc1d9b Nle1 Dynlt2a2 Dynlt2a3 Peg3 Ints15 Stag1 Mrpl48 Gm13285 Pogk Asmt Gas2 Fancf Pole3 4933430I17Rik Rwdd1 Dhx8 Polr1has Polr1h Cfap299 Galnt11 Gm13290 Gm13289 Srd5a3 Wdr38
Cstdc2 A430005L14Rik Rnf214 Pcsk7 Polr3e Mcph1 Ccng2 Tcte3 Tmem176b Tmem176a Brd7 Ndufb7 Atg4c Cct4 Ciart Gucy2g Nnat Pgghg Endov Ankrd13c Ccni 2010109A12Rik Mien1 Nbn Asb7
Ddx39b Parp2 Rpl27 Polr1g Braf Ctnna3 Rexo4 Sumo3 Esco1 Ezh2 Btbd8 Rsl24d1 Acbd4 Pde8a Mnt Tsc1 Fdxacb1 Cfap68 Vps18 Uhrf2 Mkrn3 Vps4a Nudt5 Cdc123 Ermardl1
Mtx3 Mmp17 Cmc2 Cenpn Smarcc2 Tdrkh Med23 Rrp1 Klf14 Agfg1 Rps3a1 Lpcat4 Vps16 Pced1a Mtmr10 Ddx19a Synm Adrm1 Tmem14a Tbck Aimp1 Nol12 Tsnax Noc3l Pts
Prmt3 C2cd5 Psme3 Hexa Snx18 Ermardl2 Cc2d1a Brme1 Cnnm2 Zfp964 Irak2 Trim65 Phf20 Sgce Peg10 Scyl3 Ndrg3 Erlin2 Top1mt Zbtb45 Atxn7l3b Msh3 Dhfr Erc1 Ephb3
Steap1 Mrpl23 Frg2f1 Foxj3 Mtres1 Get1 Borcs7 Got2 Rbm46 Rassf8 Rpf1 Fitm2 Frg1 Gorab Nme1 Pyurf Ctso Nme6 Zfp668 Rpe Tpr Odr4 Ift38 1700037C18Rik Dync2i2
Clpb Rab29 Stpg2 Eif2s1 Atp6v1d Cfap418 Sox30 Wdr70 Rufy2 Nectin1 Fntb Cyp51 Rbsn Magohb Meiosin Fmnl3 Abcc5 Vamp4 Mnd1 Chd9 Zfp511 Tubgcp2 Rabggta Ssbp2 Psmg2
Phf7 Bap1 Smarcd1 Cul2 Itpk1 Tex261 Zbtb40 Calm2 Proser1 Nhlrc3 Atxn7l2 Zfp646 Cdc20 Trp53rkb Tab1 Wwox Prcp Ddias Mical3 Slc48a1 Utp3 Zfp868 U2surp Zbtb44 Ovca2
Rps17 Tnpo3 Brpf1 Borcs5 Rdh14 R3hcc1 Pes1 Kif1b Cited2 Eif2s3x Cpsf1 Psmd6 Map10 Ttc5 Gm13288 Lipe Rgcc Rap2a Cep41 Usf1 Chmp6 Mpp7 Mrpl58 Med31 4930563E22Rik
Rcc1 Ythdf2 Nr3c1 Cenpu Med6 Mmadhc Rraga Mpzl3 Klhl18 Kif9 Rpl32 Cilk1 Arl2 Elob Pkn3 Cdk20 Septin2 Hdlbp Myo5a Vcf2 Eif2b5 Ncbp3 Tomt Snx5 Mgme1
Supv3l1 Cox16 Socs1 Dennd6b Nfyc Hdgf Dnmbp Ttc14 Tpgs2 AW554918 Mdm2 Tcf7l1 Polr2j Ppig Obi1 Atp6v1h Mettl21a Gpcpd1 Morc2a Hmgxb4 Mtf1 Zkscan8 Ermp1 Lasp1 Lrr1
Atp5mc2 Cutc Cox15 Ttc17 Saal1 Kctd18 Cep76 Gfm1 Myl6 Sumo2 Rpl11 Mrpl44 Tyw3 Cryz Bms1 Crbn Arhgap11a Mfn2 Rbm48 Pex1 Mccc1 Tbc1d2 Zfp882 Focad Cep135
Eid1 Tssk6 Ndufa13 Cul5 Plcd3 Tmem106c Nlrx1 Snx19 Slc35e2 Sacm1l Cnot10 Ext2 Fbxo7 Per2 Srp19 Slc39a9 Erh Zfp105 Cwf19l1 Exo1 Crls1 Gm13287 Smc3 Dgat2 Wrap53
Trp53 Rnf113a2 Dnajb3 Rala Lrrc59 Ddb2 Wdr75 Smap1 Nudcd3 Ccnt1 Nt5c Psmd3 Dnlz Smim12 Mageb3 Ctdspl2 Rev1 Usp29 Nob1 Smarcal1 Prepl Camkmt Vta1 Telo2 Grik4
Axin2 Mki67 Rcan1 Xndc1 Rnf121 Mrpl27 Gorasp2 Eme1 Trappc2b Pyroxd1 Triap1 Mrpl21 Ighmbp2 Gatc Ago1 Phf14 Smarce1 Pusl1 Acap3 Upf3a Vps29 Rad9b Exosc6 Map2k7 Wars2
Lif Sh3gl1 Kmt5b Ccdc124 Rabl6 Tmem131 Smim10l1 Cnep1r1 Api5 Lrif1 Rubcn Fuca1 Bub1 Ttc21b Rrbp1 Spty2d1 Ogfod2 Pgap2 Ccdc166 Lrp6 Slc33a1 Echdc1 Rnf130 Zfp433 Gm32687
Ccdc90b Usp10 Man1b1 Clptm1 Chd8 C1qbp Ankrd37 Gpbp1 Uchl3 Wdr46 Pfdn6 Nol11 Coxfa4 Polr3a Ppm1l Klhl22 Aloxe3 Dnajc27 Rhot1 Gm13275 Timm22 Tchp Washc1 Dffb Tesmin
Zrsr2-ps1 Mdh1b Fastkd2 Fnip2 Etv6 Usp38 Fem1b Cetn3 Reps1 Zfp282 Vps37d Mrto4 Emc1 Dync1i2 Cdiptos Cdipt Setmar Lsm11 Snapc2 Ciao3 Cux2 Nfe2l2 Samm50 Cuedc2 Tsfm
Scaf8 Tpra1 Terf1 Usp30 Ghr Tmem64 Taok3 Ccdc91 Gins3 Rae1 H4c8 Pole4 Atf4 Prdx1 Rnps1 Ap4e1 Cnnm3 Tmem250 Rnf14 Zfp786 Rnpc3 Atp9b Pdxp Ciz1 Hdac10
Zfp60 Tcaf2 Cep104 Armc8 Rttn Utp20 Sco2 Polr3b Vps51 Rbm18 Mrrf Bend3 Eif3e Ddx20 LOC114841036 Fkbp2 Dync1li2 Slc9a1 Ints1 Dgkz Ogfr 2900026A02Rik Nol8 Cenpp Rpp14
Htd2 Rbl1 Smap2 Parl Tbl1xr1 Wdr36 Tram1 Snrpe BC052040 Opa1 Clasp1 Trim80 Fyttd1 Gabpb2 Nr1d2 Saysd1 Ppif Parp11 Zfat Tma16 Armh3 Nomo1 Kdm8 Cdkn2b Slc35b1
Fer Rab3ip Fkbp6 Ppp2r2a Zfp869 Kdm5a Slc60a2b Foxj2 Trip13 Brd9 Mapkapk5 Hrob Lrpprc Bcl6 Pnisr Chchd2 Phf5a Aco2 Nup205 Csk Mlf2 Tfip11 Mrpl33 Zfp212 Snx15
Pafah1b1 Gtf2h2 Pik3r3 Fbxo5 Ercc6l2 Psmd1 Thg1l Rpl12 Lrsam1 Rgl2 Alyref2 Ppat Paics Csnk2a2 Cyp21a1 Polr2m Gm4925 Arl1 Wdr5 Ago2 Riok2 Colgalt1 Tbc1d14 Homer3 Cstf2t
Plcb1 Casp7 Bod1l Rnf44 Plaa Mrpl39 Rpl36 Gm13272 Nubp1 Ncdn AU040320 Trim12c Rbm45 Ccbe1 Gne Dcp1b Ddx49 Cope Mrpl11 Tmem258 Fen1 Capn10 Zfp560 Mgst3 Ssu72
Ddhd2 Ift56 Dhx30 Ermard Nudt9 6820408C15Rik Arid1a Pet117 Kat14 Dedd Psmd5 Gosr2 Fnta Hspa4l Ppm1a Tomm70a Bard1 Selenom Lsg1 Slx4ip Mkks Fchsd2 Gbe1 Mtbp Mrpl13
Fzd3 Hif1an Dtd1 Gpx8 Rnls Abhd18 Ap5b1 Rpl38 Atp5mj Srp72 Comtd1 Dph6 Syt7 Garin5a Emc10 Nr6a1 Tpgs1 Cnot8 Med18 Cacybp Exoc2 Coro1c Naa20 Sugct Mplkip
Tasor2 Chrac1 Clcn4 Ca7 Snrnp200 1810024B03Rik Tonsl Utp25 Bptf Rps6 Rps20 Fam204a Eif3f Bloc1s1 Trpc4ap Taf9 Rad17 Ak6 Nsun3 Col23a1 Cdc73 Zgrf1 Larp7 Ncoa5 Pgam5
Hps1 Smc2 Zfp319 Usb1 Ppp1r13l Cpeb4 Tmem80 Deaf1 Urgcp Gbp3 Bcl7b Itgb3bp Efcab7 Rnf6 Sephs1 Cntrl Zranb1 Ppid Zfp524 Snta1 Fiz1 Nae1 Seh1l Nucks1 Setd1a
Pafah2 Pop7 Ccny Wiz Smim8 Pef1 Slc25a23 Snrpc Hemk2 Mtg1 Mlst8 Uhmk1 Col6a2 Ccdc158 Zfp959 Nudt1 Exosc10 Uchl5 Ro60 Ptpre Gm9222 Snf8 Tas1r1 Nol9 Pbx3
Fut8 Ndufs1 Eef1b2 Lamtor1 Cdadc1 C9orf72 Rps6ka5 Ddx59 Psmc5 Pde12 Ftsj3 Hspa9 Galnt10 Nup214 Tjp1 Det1 Tcf3 Impact Poc1b 4833439L19Rik Stxbp4 Cox11 Zbtb2 Csf2ra Slc5a6
Atraid Pxn Qrich1 Yae1d1 Ufm1 Asb6 Nck1 Eps15 Ddx17 Tamm41 Adgrl1 Psmf1 Nmi Clptm1l Zfp507 Copb1 Polr3f Dzank1 Scyl1 Stk38l Adh5 Zfp119a Mia2 Zbtb17 Ppp2r5b
